Gene list: PMC8047194 F1
Species: Homo sapiens
Database: Enrichr library PFOCR Pathways 2023
Study: PMC8047194
Set type: genes read from a pathway figure of a published paper
Resource: https://pfocr.wikipathways.org/

Genes (13):
MST1, LATS2, FAT4, VGLL4, FAT1, SAV1, CDK7, FAT2, TAFAZZIN, LATS1, FAT3, MSN, NF2
